Phenotype: decreased DNA topoisomerase II activity
Species: Schizosaccharomyces pombe
Database: PomBase single-locus phenotype annotations
Description: A molecular function phenotype in which the observed rate of DNA topoisomerase II activity is decreased.
Identifier: FYPO:0001961
Synonyms: decreased DNA topoisomerase type II (double strand cut, ATP-hydrolyzing) activity; reduced DNA topoisomerase II activity
Parent terms: is a decreased catalytic activity; is a abnormal DNA topoisomerase II activity

Genes whose perturbation gives this phenotype (1):
- top2 (DNA topoisomerase II): top2delta(1-74)-delta-Sph (partial_amino_acid_deletion, Not assayed or wild type, Enzyme assay data) PMID:1332977; top2delta-Xba (partial_amino_acid_deletion, Not assayed or wild type, Enzyme assay data) PMID:1332977; top2delta-Xba (partial_amino_acid_deletion, Not assayed or wild type, Enzyme assay data) PMID:1658625; 1 more
